GO term: regulation of non-canonical NF-kappaB signal transduction
Species: Homo sapiens
Database: Gene Ontology annotations
Description: Any process that modulates the frequency, rate or extent of the non-canonical NF-kappaB signaling cascade.
Identifier: GO:1901222
Synonyms: regulation of NIK/NF-kappaB cascade; regulation of NIK/NF-kappaB signaling; regulation of non-canonical NF-KB signaling; regulation of noncanonical NF-kappaB signaling; regulation of noncanonical nuclear factor kappaB (NF-kappaB) pathway
Parent terms: is a regulation of intracellular signal transduction
Regulates: regulates non-canonical NF-kappaB signal transduction
Child terms with annotated genes: negative regulation of non-canonical NF-kappaB signal transduction (43); positive regulation of non-canonical NF-kappaB signal transduction (58)
Aspect: biological process
Evidence codes: IBA biological aspect of ancestor; IEA electronic annotation; IEP expression pattern; IMP mutant phenotype; NAS non-traceable author statement

Genes annotated directly (7):
- AGER (advanced glycosylation end-product specific receptor): involved in, NAS PMID:15457210
- PTPN22 (protein tyrosine phosphatase non-receptor type 22): involved in, IMP (happens during cellular response to muramyl dipeptide; occurs in monocyte; occurs in monocyte; happens during cellular response to lipopolysaccharide) PMID:23991106; IBA
- EDA (ectodysplasin A): involved in, IMP PMID:27144394; IEA
- AKIP1 (A-kinase interacting protein 1): involved in, IEA
- NOL3 (nucleolar protein 3): involved in, IEA
- RASSF2 (Ras association domain family member 2): involved in, IBA
- BCL3 (BCL3 transcription coactivator): involved in, IEP PMID:8196632; IBA

Shown not to apply (3):
- TRIM6 (tripartite motif containing 6): involved in, IMP PMID:24882218
- DLG1 (discs large MAGUK scaffold protein 1): involved in, IMP PMID:20551903
- EZR (ezrin): involved in, IMP PMID:20551903

Further genes annotated to more specific terms (94):
ADIPOR1, NMI, CPNE1, HAVCR2, TRIM40, NFKBIA, ADGRG3, CCL19, LGALS9, C1QTNF3, NLRP3, TRIM55, PDCD4, PYCARD, TRIM56, EDN1, IL1B, CD86, IL23A, TRIM44, RIPK1, UXT, MIR182, ADISSP, PPM1A,
IFI35, NDUFC2, MKRN2, IL12B, EIF2AK2, ACTN4, DDX3X, PHB2, CD27, PHB1, TRIP6, TNF, NLRP12, RELA, LAPTM5, MIR132, TREM2, TRIM26, NLRP2, HMGB1, NR3C2, RPS3, AGO1, SPI1, VCP,
APP, CYLD, SASH1, MIR149, MIR9-1, NLRC3, C1QTNF4, MIR223, TNFRSF11A, TNFSF14, IL18R1, ZNF268, AGO3, HDAC7, MIR27B, TRIM15, MIR204, ZC3H12A, DAB2IP, SPHK1, MIR21, TCIM, TNFSF11, BMP7, TRIM60,
MIR29B1, TRIM21, LRRC19, TRAF1, NOD2, CCN3, SHARPIN, MIR766, UACA, RBCK1, MAP3K7, IL18, FOXJ1, MIR508, MIR15B, NOD1, RHOA, PYDC2, PPM1B
